Organism: Homo sapiens
Source: Harmonizome dataset DISEASES Text-mining Gene-Disease Association Evidence Scores
Set type: disease
Association: gene-disease associations from automated text-mining of biomedical literature
Measurement: association by text-mining

Genes (498):
GNRH1, PGR, HOXA10, ESR1, PAEP, ARID1A, HSD17B2, ESR2, HSD17B1, CYP19A1, TNF, HSD17B1P1, IL1R2, IL1B, IL6, NR5A1, CXCL8, PTGS2, WFDC2, CCL2, VEGFA, MMP2, AKR1C1, MMP9, HOXA11,
GSTM1, ARHGAP33, PTGER4, PTEN, TIMP1, AMH, TP53, GNRH2, TCHH, KRT7, NR2F2, VEZT, STAR, MMP3, ICAM1, CALB2, CYP1A1, TIMP2, AHR, PRL, MIF, CEP85, GSTT4, GSTT1, SHBG,
IGFBP1, HSD17B6, PAX8, HNF1B, PPP2R1A, NGF, MMP1, PIK3CA, IL1RAP, OVGP1, PGRMC2, PCNA, MXRA7, LPCAT4, LEP, KLF9, TGFB1, CDH1, AKR1C3, COL18A1, PLAU, FSHR, DUSP2, CYP1B1, GREB1,
PLG, FBXO5, AHRR, GPER1, BIRC5, HLA-C, IL1A, STRA6, CXCL5, FST, NCAM1, CD68, KRT20, BAX, NRAS, FN1, IL1R1, RB1, AKR1C2, PDIK1L, PPARG, FASLG, STX5, THBS1, HPR,
CYP2B6, KISS1R, HRAS, CCR1, STS, CD44, KRAS, OXTR, HP, SPOCK2, PTGES, CCN1, WT1, TERT, PROK1, SGPP2, GC, HSD3B1, MMP7, SPHKAP, SLC22A23, S100A13, F2RL1, AKT1, EMX2,
MRPL1, GNRHR, FCRL3, MMP27, LEPR, TNFRSF1A, CSF1R, KDR, SERPINE1, PTH1R, GALT, RBM43, AHSG, TNFRSF1B, IL10, MET, ALPG, ALPP, AMHR2, ALPL, TRPV1, CSF1, FGF9, BGLAP, IGFBP3,
AR, ARSH, SERPINA6, RNF144B, FLT1, SOX15, MCAM, NAT2, HLA-G, MDK, FOXP3, DNAJA3, ANXA2, EBAG9, VWF, JUN, COL16A1, DHX9, TRIM36, HSD11B2, CD69, IGF1, CD4, CTNNB1, PTGER2,
FABP5, KIR3DL1, ITGB5, TAC1, GDF3, DNTT, GBGT1, ITGB1, WNT7A, C3, VEGFC, SPP1, TSPO, GNRHR2, KLF11, CXCL12, SYTL2, KIR2DL3, LARGE2, UCN, NR5A2, PRAMEF6, NPFFR1, BSG, GAN,
KISS1, CALD1, MMP14, NFKBIA, SLC2A4, ITGB7, KIR2DL1, TRPC6, GREM1, CDH2, AKR1D1, ACP1, HBA2, FOS, SOD2, PTGER3, GAPDH, GSTP1, GHRH, PTBP3, HBA1, NANOG, ACTB, IL18, CD34,
CRP, TAGLN, NAA15, NR3C1, IL2, FKBP4, CFL1, ITGB3, SOX2, CD79A, CDKN2A, SULT1E1, EZR, NFKB1, ITGA3, BRCA1, ITGA6, ACP3, CDX2, MUC16, ACTG1, JAZF1, ANGPT2, SCN11A, TRH,
SGPP1, PAX2, GSTA1, CDCA2, FGF1, CRABP2, NME1-NME2, PTPN22, CD163, LHX9, AKR1C4, SEBOX, C8G, HOXA13, BCL2L1, POLR2G, HGF, IL16, INHBA, NFE2L3, COMT, DPPA2, SP6, NOTCH1, CASP3,
AFM, HPSE, SUZ12, CRISPLD2, GSTA3, CAPN7, GSTA2, ASTN2, GSTA4, MRGPRX2, SGCZ, CHDH, SGMS1, RPS23, RAB37, PGF, ADIPOR2, SRD5A1, GPR18, GAP43, ERBB2, HSD3B2, TLR4, NPY, MUC1,
FGF2, F3, IPO13, EGFR, GHRHR, THBS4, NGFR, TYMP, MIR15B, ITGB2, NME2, BRCA2, CADM2, ADIPOR1, RERG, HAVCR2, NAT1, ANXA5, PRLR, MSN, TMOD3, CXCR1, ERRFI1, CCND1, DNMT3B,
MPO, RAB12, ZFP42, IL33, IL4, IDO1, BNC2, PTGER1, DCPS, ANGPT1, PPIG, CCL25, LPAR3, ERBB4, KLRD1, BHMT2, P2RX3, LOXL4, CRH, DNMT3A, MCM2, NTF4, NAPEPLD, LHB, ANG,
HDAC2, TF, ITGB8, PGRMC1, FOXO1, GDF9, IL15, NTN4, HLA-DPB1, CCL16, PARP3, NOS3, SRA1, ESAM, TOP2A, CA2, SLC2A3, SULT2A1, LARS1, HMGCR, LTA, CCR5, CISH, AGGF1, RAG2,
ALB, HIF1A, CXCL6, PGK1, VDR, SMAD2, ITGB6, CALCA, SSH1, CAT, FBLN1, MIR183, WDR13, CYP3A7, PCDH17, RBBP7, RPL19, MLH1, MCM7, ITGAX, MAP2K7, MIR187, FAT1, PPARA, PTPRR,
CLDN4, CD86, SLPI, FCHSD2, CCL14, ACRV1, CHST4, RARRES1, PF4V1, CKAP4, SUV39H2, CYP2C19, MACROD2, CD82, RBP1, IHH, LAMC2, CRHR2, MIR145, NDUFS1, FUT4, NMUR2, EHF, HOXB2, EEF1D,
RMI2, ROBO1, EPCAM, MAPK8, ARNT, DNER, SLC2A8, UTF1, FLT4, ANXA4, FOXJ1, ACTA2, IL18BP, AURKAIP1, TMSB4X, TYMS, HOXA5, THAP3, EMILIN1, PDGFRB, IL19, FCER1G, CRIPTO, LAMA5, GSTZ1,
FSTL3, DNMT3L, BTC, RASSF2, COL5A2, ADAM22, SLN, GATA5, SLCO4A1, CYP2A13, COL4A2, SPINT1, INHA, BGN, RUNX3, WNT5A, CRABP1, DCT, CLOCK, UGT2B7, POU5F1B, AREG, CDC42, CNN1, RHEB,
DMBT1, UBA52, CA12, POU5F1, MIB1, HMX1, RARRES2, SULT1A1, FOLR1, NCOA2, UBB, SRD5A2, SULT2B1, IL22, IGF2, ZEB2, KRT5, CYP2A6, AXL, SLC2A1, PDPN, CXCL2, HSD11B1

Set: endometriosis
The growth of functional endometrial tissue in anatomic sites outside the uterine body. It most often occurs in the pelvic organs. (Experimental Factor Ontology, EFO_0001065)
